abnormal visceral endoderm physiology
Mus musculus (genes given as human orthologs), Harmonizome dataset MPO Gene-Phenotype Associations

any functional anomaly of the primitive endoderm-derived tissue which remains in contact with and surrounds the extra-embryonic ectoderm and the epiblast and provides signals for the differentiation and patterning of the epiblast; a small number of visceral endoderm cells also contribute to the endoderm of the embryonic gut (Mammalian Phenotype Ontology, MP_0012028)

Link: http://www.informatics.jax.org/searches/Phat.cgi?id=MP:0012028
Set type: phenotype
Association: gene-phenotype associations from phenotyping studies of knockout mice
Measurement: association by various assays depending on phenotype

Genes (8):
AMOT, FOXD3, GDF3, NCKAP1, PIKFYVE, PRICKLE1, RAC1, RAX
